Organism: Homo sapiens
Source: Harmonizome dataset DISEASES Text-mining Gene-Disease Association Evidence Scores
Set type: disease
Association: gene-disease associations from automated text-mining of biomedical literature
Measurement: association by text-mining

Genes (428):
HTRA3 A1BG PATE1 PDZD11 CD79A MUC5B PLS1 FBXO11 IL1B TNF TLR2 IL1A SMCP FGF7 MCAT TLR4 COPB1 CKAP2 MUC19 LYZ GK2 DEFB123 PRTN3 CXCL8 KRT10
LTF HSF4 DEFB103B KRT16 KSR1 ALB GJB2 CD4 SPRR1B DYNC2LI1 EEF1AKMT1 KRT4 PCNA CD19 PPP2R2D PPBPP1 MAP2K3 DEFB4A MUC2 TRIM71 MS4A2 MUC12 LGALS8 CAPN14 EYA4
TICRR CFP TTLL1 C1R IL6 MUC20 C1S PGM2 IVL DEFB1 MUC4 MUC15 CA4 MMP9 ICAM1 RPL38 OSTF1 MPO ACP3 DEFB103A TUBE1 CRP S100A7A HAX1 C1QA
FGFR2 MMP2 CLEC3A PGRMC1 PER1 CLEC2B NR2F6 MBL2 DNAH11 KRT13 NOTCH1 CLEC10A RNASE3 SOD2 MYD88 MUC13 DNAH1 SPPL2C FLG CAT SLC25A21 DYNC1LI1 MAPK14 IDS CDCA7
FN1 SRRM2 LIPT1 BRI3 CTSB TAC1 KANSL1 BTK NFKBIA NCOA1 EGFR HGF CCDC40 LAP3 MIB1 BMP8A SELL CYLD PTGDS ALPG ALPP TGFB1 ALPL EREG KRT14
SHOX C3 CD69 CCDC39 MAP3K7 MARK3 GALNT14 SPEF2 A4GALT TLR5 EARS2 TLR9 S100A7 OXGR1 MUC1 TCERG1L QRSL1 ID1 CD68 MMP1 ERAS HAS1 CDH19 MUC7 TNC
CD248 EFS AK7 AREG KRT5 AMBP FETUB TIMP1 TGIF1 SPAG6 FCGR2A MCPH1 LY75 NANS TTL GPX5 JUN TNFRSF11B CA13 GPX4 FCGR1BP MIF MUC17 DYNC2H1 PLG
BMP2 MKI67 SPAG11B MMP3 GPX1 EHF ITGAL SH3PXD2B KIF7 CD22 VEZF1 FGF3 SRPX2 TSPO TLR1 TGFA PRAMEF10 TMEM54 BLOC1S4 SUMF2 ELANE MUC16 SCNN1A PDLIM1 FGF2
NDUFS7 CFHR1 SERPINB4 PIK3R3 C5AR1 CD40LG DOCK1 DARS2 PRAMEF12 UNC119 PER2 KIR2DL3 SBDS PTGDR2 SNRNP40 C11orf40 TREM1 NDUFS4 PPP2R2A OR4F29 CD84 BMP10 FLNA TF MARK2
ARSD MAP3K13 TP53 NDUFS3 CTSL HRH1 KIR2DL1 ENSA SLC5A5 FGF10 FABP9 STAT3 AQP5 TYMP BET1 KRTAP1-1 NR1D1 BPI KRTAP1-3 PLCG1 S100A8 PRKCH SRM MTO1 PRF1
HSPA9 C4A KRT1 CRLF1 SECISBP2 BTC FGF6 GPR162 NARS1 MGP NOD2 DHRS2 IGLV9-49 TAMALIN TBX1 NT5C BIN2 HBA2 CCL20 ATP12A ATP4A PDCD4 NOD1 VEGFA OAT
CCL4 BMP6 SPEN GALP MMP25 LGALS3 CD2BP2 CTSK AP2B1 FAIM2 SERPINA1 NID2 SMAD2 PGM1 CD28 BCL10 BMP8B KMT2A ACACB MAP3K12 GNB1L DUOX1 KNG1 DHRS9 FZD6
SLC43A2 LGALS7B CCL2 ADSL SLPI DDIT3 ITGA2 TPPP C4B CCL23 HP ACTB DNAI1 CEACAM1 CA10 BCL6 HPR IL10 DUOX2 MAPK11 RAC2 DPP7 SFTPA2 PERP CASP14
IKBKB HMGA2 BMP3 CSF2 KRT6B CAMP LGALS1 TNFSF11 COCH NBPF10 MT2A S100A1 PSMD10 HM13 CTNS OR10K1 ICAM2 HIF1A PRDX2 SPP1 CSN1S1 LARS1 IL7 MMUT MMP14
MYC IL7R CASR CD163 IFNGR1 HSP90B1 GAPDH MLANA FOXN1 HSH2D LGALS4 HEXB PLAU PGK1 ANXA2 PTPRC DAND5 KRT8 SERPINB3 UST TMSB10 FOXD3 CSTA PTEN ACOT13
CTSH CCL27 TCN1 DST B4GALNT2 CMA1 LAMC2 MRI1 PTHLH STAT2 ALOX12 RAB27A MIR21 S100A9 ENPEP LCN2 NR3C2 NT5C1A BMP5 ATOH1 AMER1 DNASE1 HPX GDF2 ESPN
BID DPEP1 EPHA4 CDH1 CFB PGM3 TFRC PCP2 FGF5 TLR8 MDH2 ADK PER3 HBA1 NTM ALOX5 CCL7 CD59 CLEC2A MDH1 SEMA3F PIGN CTSS CFAP74 MMP8
AKT1 SPDEF BCAM

Gene list: middle ear disease
